Gene list: mmu-miR-425-5p
Species: Mus musculus
Database: Enrichr library miRTarBase 2017
Set type: experimentally supported targets of a microRNA
Resource: http://mirtarbase.mbc.nctu.edu.tw/

Genes (391):
Cbx7, Trip12, Ric3, Fgf13, Rpgrip1l, Exoc5, Dlgap1, Appl1, Gria2, Myo6, Melk, Suco, Gabra6, Caprin1, Atp5f1a, Megf9, Dzip1, Inip, Slc6a6, Rfx5, Lmtk2, Tmem135, Mindy2, Crkl, Sec63,
Celf2, Klhl32, Grk2, Dlg2, Capn7, Tbc1d13, Zzz3, Armc2, Mlec, Eif4e2, Ppp2cb, Gns, Ncs1, Fyttd1, Ensa, Adgrb3, Ank3, Rab2b, Megf10, Stam2, Prmt5, Nsmf, Foxred2, Higd2a, Marchf6,
Syt16, Osbpl6, Hepacam, Tlcd5, Pik3r1, Taok1, Camsap2, Nsg2, Klhl42, Prkar2a, Ntn3, Slc24a2, C8ORF46, Klf10, Shisa7, Arhgap20, Slc30a1, Grm4, Agfg2, C20ORF194, Ttyh3, Srgap2, Chic1, Lmbrd2, Stmn2,
Rap1a, Snrpb2, Cdk1, Klhl4, Apaf1, Nsmce4a, Negr1, Tomm70a, Zscan22, Tmem74, B3gat2, Trpm2, Lsm6, Anapc1, Daam1, Chd9, Sparc, Csnk1d, Nmt2, Lin7c, Atp1b1, Map9, Prkx, Tef, Ptpn11,
Clcn4, Kcnc4, Kif5b, Fras1, Aff4, Tmem178b, Scamp1, ZNF778, Rap1gap2, Atad1, Ccn2, Tle4, Scg3, Sec23a, Traf3, Il1rapl1, Peli1, Arf3, Mbnl2, Limch1, Fam174a, Vamp4, Mmp16, Grem2, Dnajc6,
Amigo1, Rraga, Pnn, Degs1, Igf2, Kctd2, Rbmx, Csnk1e, Vopp1, Zkscan1, Dtna, Usp46, D630045J12Rik, Gnao1, Ank2, Egfl7, Nudt19, Tor1aip2, Myrf, Atp11a, Cog3, Gid4, Mtcl2, Asic1, Frmd4a,
Syne1, Cacul1, Tspan31, Slc7a5, Shh, Fkbp1b, Atp1a2, Map1b, Mef2a, Scaf8, Rap1b, Ahcyl2, Rab18, Samd4b, Scn8a, Slc17a6, Olfm1, Kcnh7, Gpr158, Id4, Scn1a, Sh3glb1, Tanc2, Gid8, Tbcel,
Steap2, Erg, Spag9, Cdc14a, Golim4, Ttc33, Mbnl1, Clstn3, Ssr3, Zfp41, Pak1, Zdhhc2, Golt1b, Mat2b, Gnb5, Rnf34, Adam22, Tgfbr1, Mier3, Fnbp1, Ptbp2, Tmx4, Bad, Mysm1, Rpusd1,
Tgfbr2, Sos1, Tsc22d2, Sfxn5, Vwa8, Ptprg, Fmn2, Tmod2, Cdc42bpa, Gpr88, Pkia, Tlcd4, Kat6a, Gabrb2, Hivep1, Wdr7, Dhx8, Paqr4, KIAA1147, Slco5a1, Abca1, Pafah1b1, Ddx17, Ap5m1, Zfp281,
Slc30a10, Cdh7, Phip, Gucy1a1, Gabbr1, Tlr4, Atf2, Slc35f1, Csnk1a1, Zcchc18, Sestd1, Mmp11, Trp53i11, Zbtb34, Cpeb4, Fubp1, Egln2, Adam23, Dach1, SLC35E2B, Eif4a2, Rars2, Zbtb41, Srp68, Ptprj,
Tnc, Suz12, Xpr1, Arrdc3, Il6st, Sbno1, Ryr2, Oprl1, Mcl1, Uhmk1, Cntn4, Prpf4b, C5ORF51, Antxr1, Ankrd40, Gpr17, Unc5c, Kcnc1, Slc38a9, Rnf144a, Abhd14b, Slc6a1, Ankrd52, Clock, Efr3a,
Apc, Atg5, Msantd4, Zbtb9, Grik2, Hecw1, Xxylt1, Agpat3, Scn3b, C5ORF24, Kif5c, Son, Prpf18, Osbpl8, Sdhaf4, Fkbp3, Dynll2, Strada, Ywhag, Adap1, Ppm1l, Ptch1, Ophn1, Pcdhb16, Sh3d19,
Ralgapa2, Ankrd12, Rnf169, Gas7, Rnf141, Usp47, Kcnc3, Gabrg1, Mrpl35, Papola, Mllt3, Ybey, Rgs8, Atp6v1e2, Atp5mc3, Ppp4r4, Napb, Klc2, Fhl1, Kdm1a, Khnyn, Ercc6, Rnf121, Kcnj10, Avl9,
Pbx1, Luc7l3, Scn4b, Adora1, Dcx, Pbrm1, Stk38, Top2b, Baz2b, Zfp488, Cdc50a, Kdm2a, Gja1, Trp53inp1, Spdl1, Mprip, Elovl5, Tnfaip8, Lpgat1, Prrg3, Prnp, Uri1, Spred3, Ptpn3, Qki,
Tnrc6c, Bckdhb, Prkcb, Man1a, Ppip5k2, Paip2b, Dpysl3, Flnb, Lnpk, Echdc2, Hspa4l, Casp9, Ino80d, Frem1, Adnp2, Fam98b, Serpini1, Sel1l, Fem1c, Yipf6, Slc7a11, Cemip2, Idh3b, KIAA1551, Lasp1,
Trp53inp2, Scrn1, Nr3c1, Acaca, Dab1, Ralgps1, Miga1, Camk1d, Snap25, Immt, Lrig2, Dync1li2, Agps, Ap2b1, Slc38a2, Slc31a2
